Abnormal Nervous System Development MP:0003861
Mus musculus, Enrichr library MGI Mammalian Phenotype Level 4 2024

Set type: genes associated with a phenotype
Resource: http://www.informatics.jax.org/

Genes (45):
- Ascl1 (achaete-scute family bHLH transcription factor 1)
- Nup133 (nucleoporin 133)
- T (brachyury, T-box transcription factor T)
- Foxc1 (forkhead box C1)
- Kdr (kinase insert domain protein receptor)
- Rnf19a (ring finger protein 19A)
- Amn (amnionless)
- Ttbk2 (tau tubulin kinase 2)
- Foxa2 (forkhead box A2)
- Egln3 (egl-9 family hypoxia-inducible factor 3)
- Kif2a (kinesin family member 2A)
- B9d1 (B9 protein domain 1)
- Jarid2 (jumonji and AT-rich interaction domain containing 2)
- Nr4a2 (nuclear receptor subfamily 4, group A, member 2)
- Wls (wntless WNT ligand secretion mediator)
- Cnr1 (cannabinoid receptor 1)
- Ift88 (intraflagellar transport 88)
- Tulp3 (TUB like protein 3)
- Notch1 (notch 1)
- Foxi3 (forkhead box I3)
- Mdm4 (MDM4 regulator of p53)
- Prkcq (protein kinase C, theta)
- Nrn1 (neuritin 1)
- Qki (quaking, KH domain containing RNA binding)
- Chd8 (chromodomain helicase DNA binding protein 8)
- Gja1 (gap junction protein, alpha 1)
- Phgdh (3-phosphoglycerate dehydrogenase)
- Mir592 (microRNA 592)
- Aldh1a2 (aldehyde dehydrogenase family 1, subfamily A2)
- Nrp2 (neuropilin 2)
- Adgrg6 (adhesion G protein-coupled receptor G6)
- Arhgap11a (Rho GTPase activating protein 11A)
- Cnn3 (calponin 3, acidic)
- Zic2 (zinc finger protein of the cerebellum 2)
- Elavl4 (ELAV like RNA binding protein 4)
- Ift54 (intraflagellar transport 54)
- Arhgap35 (Rho GTPase activating protein 35)
- Sema3f (sema domain, immunoglobulin domain (Ig), short basic domain, secreted, (semaphorin) 3F)
- Dyrk1a (dual-specificity tyrosine phosphorylation regulated kinase 1a)
- Csmd3 (CUB and Sushi multiple domains 3)
- Pak4 (p21 (RAC1) activated kinase 4)
- Tmem231 (transmembrane protein 231)
- Otx2 (orthodenticle homeobox 2)
- Med23 (mediator complex subunit 23)
- Sox11 (SRY (sex determining region Y)-box 11)
